Transcription factor: ZNF260 (zinc finger protein 260)
Species: Homo sapiens
Database: ChEA3 tissue library, upper GI
Content: genes co-expressed with the factor in samples of this tissue

Co-expressed genes (300):
UBE2D3P1 TIMM8BP2 RP11-436J20.1 RP11-458F8.3 ZNF239 RPSAP29 RPL37P15 CTD-2161E19.1 MYOM2 RP13-15M17.1 RP11-124L9.6 CKLF-CMTM1 HNRNPA3P3 DEPDC7 RPL34P23 LACTB AC091633.2 RPS11P7 RP11-977G19.10 HNRNPCP2 RP11-40C6.2 RP11-864N7.2 RP11-373E16.1 SH3GL1P3 RPLP1P11
PDPN FOXS1 BSN TRAPPC9 PKP2 CEP250 AC008753.3 SIKE1 RP11-428J1.2 CRLF2 SDHAP3 GUSBP9 SRARP PCBP4 RPS19P1 CDC40 GPR62 P2RX3 NFKBIL1 RPL9P32 HDAC4 RP11-477G18.2 RPLP1P6 PPP1R1B CNIH3
CERS1 BNIP1 AC016727.3 PAIP1 GRIN2B ZNF254 FZD8 CTC-425K20.1 POLA1 RP11-10G12.1 STING1 LAT2 TMEM18 RPL3P7 GPBP1L1 GABBR1 PALD1 SDS RPL37P23 AC007040.11 PSMC1P1 ZDBF2 RP1-274L7.4 PCBD1 PRR5
MRNIP FBLN5 SH3GL1P1 RMP64 RP11-261B23.2 EPPIN ZNF826P RPL4P4 TMEM70 ZNF664 AFF2 GSTM4 LAMTOR3 KIN ZNF177 TRAPPC5 NDUFAF1 TLCD3A NBR2 PIK3CA ATRAID RP11-586D19.1 DHRS4L2 TUBBP1 HPSE2
NECTIN4-AS1 PET100 HNRNPA3P6 CIDEB QTRT2 PCDHGB4 ROBO3 SERTAD2 ADAT2 DEAF1 CD96 SAXO6 MRPL2 RP11-302B13.1 LEMD2 RGS3 CENPBD1P CHRNA7 MRPL38 PLAG1 CYLD RNF216 RAC1P2 DCHS2 AP000936.1
MAN2A1 RPL21P39 UQCR10 ARIH2OS ZRANB2 EBPL RP11-25I15.1 GPLD1 ALDH8A1 PCDHGA1 PUSL1 RP11-203F10.6 ID4 FARP1 BLVRA TMEM256 SNRPA1 ZNF844 XXBAC-BCX105G6.12 RP11-318C24.1 RP11-47I22.4 TMEM33 RCHY1 ADCY10P1 ATG101
ANAPC7 PEAR1 TTC21B TFAP4 NF2 AC159540.14 USPL1 TSPAN12 GLI2 CIBAR2 ZNF157 NAA15 COMMD7 RP11-9J18.1 RPS3AP47 SCML4 RGPD4 RP11-832N8.1 GAMT SF3A1 PPP4R3B BCL9 NECAP2 RINL PTTG1
RP11-212P7.1 SPC25 DPYD KCNAB3 ABCA11P DCTN3 CYP2E1 CITED1 TMEM185A ZNF274 DNAJC15 GTF2F2 RP11-762I7.5 UFD1 SFRP4 VAMP7 TSEN15 SKAP2 VMA22 AC136616.1 HECTD2 SLC16A2 H1-10 RFK LRRCC1
RP11-50D9.1 PPP2R3B HECTD4 GFM2 CNTN3 LIN54 STARD4 GUSBP2 MRPS9 ZNF595 ROMO1 MRPS15 HCFC1R1 FMN1 NDUFV1 ZFAND4 KLHL5 CRIPTO3 PMS2 VMA21 GSTT2 PTPRZ1 RP11-167N24.3 ZNF836 UBE2D2
KCNH6 NOP9 H3C4 ARHGEF38 DHRS4 KRIT1 CRYL1 POLR1D MOB1A RPL38 MAGOHB ETFA MB21D2 ORC5 GATAD2A EXOC2 INAFM1 BMP4 SUGT1P3 UCKL1 FER1L5 SSR2 PARVB MRPS18A XPNPEP3
PHF14 TIMMDC1 PRLHR RAD1 TANK EBF3 GPHRA ACKR2 N4BP1 OTUD6A KATNA1 ZBED6 RP11-130L8.3 CPPED1 COX5A SGSM1 NDE1 FHL2 RP11-592N21.1 RP11-310N16.1 PEPD TRIM13 RRP7A CERCAM ZFPM2
CNPY2 POLI KATNIP GGT8P DENR NR1I3 NGDN ANKRD54 BRWD3 VBP1 DRG2 RIF1 TUBA5P GPR107 DELE1 PIK3C2A WNK4 TLCD5 KIF6 CRYZL1 AVPR1A APBA1 HPCAL4 MYG1 EIF3L
